# autosomal recessive intellectual developmental disorder 76

Organism: Drosophila melanogaster
Source: Alliance of Genome Resources disease annotations
Evidence codes: IEA electronic annotation

An autosomal recessive intellectual developmental disorder that has material basis in homozygous mutation in the GRIA1 gene on chromosome 5q33.

Associated genes (2):
- GluRIA (Glutamate receptor IA): implicated via orthology, IEA based on GRIA1 (Hsa)
- GluRIB (Glutamate receptor IB): implicated via orthology, IEA based on GRIA1 (Hsa)

Identifier: DOID:0081235
Synonyms: Mental Retardation, Autosomal Recessive 76; MRT76
Parent terms: is a autosomal recessive intellectual developmental disorder
